phospholipid homeostasis
Candida dubliniensis CD36, Gene Ontology annotations

Any process involved in the maintenance of an internal steady state of phospholipid within an organism or cell.

Identifier: GO:0055091
Parent terms: is a lipid homeostasis
Aspect: biological process
Evidence codes: IEA electronic annotation

Genes annotated directly (1):
- CD36_04900 (uncharacterized protein): acts upstream of or within, IEA
